Organism: Mus musculus
Source: miEAA, GO Annotations indirect mature

microRNAs (85):
mmu-miR-26a-5p, mmu-miR-3105-3p, mmu-miR-3076-5p, mmu-miR-3089-5p, mmu-miR-466a-5p, mmu-miR-484, mmu-miR-1187, mmu-miR-675-3p, mmu-miR-3100-3p, mmu-miR-669m-3p, mmu-miR-466k, mmu-miR-325-3p, mmu-miR-466i-5p, mmu-miR-466b-3p, mmu-miR-362-3p, mmu-miR-466e-5p, mmu-miR-466d-3p, mmu-miR-297b-5p, mmu-miR-297a-5p, mmu-miR-466c-3p, mmu-miR-377-3p, mmu-miR-1896, mmu-miR-1195, mmu-miR-760-5p, mmu-miR-124-3p,
mmu-miR-339-5p, mmu-miR-466a-3p, mmu-miR-181b-5p, mmu-miR-541-5p, mmu-miR-466p-5p, mmu-miR-150-5p, mmu-miR-223-3p, mmu-miR-466p-3p, mmu-miR-3065-5p, mmu-miR-881-3p, mmu-miR-297c-5p, mmu-miR-9-5p, mmu-miR-669e-5p, mmu-miR-30e-5p, mmu-miR-466l-5p, mmu-miR-181a-5p, mmu-miR-501-3p, mmu-miR-654-3p, mmu-miR-466o-3p, mmu-miR-27a-3p, mmu-miR-340-5p, mmu-miR-15a-5p, mmu-miR-466d-5p, mmu-miR-181d-5p, mmu-miR-466i-3p,
mmu-miR-298-5p, mmu-miR-181c-5p, mmu-miR-301b-3p, mmu-miR-466m-3p, mmu-miR-129-5p, mmu-miR-374c-5p, mmu-miR-511-5p, mmu-miR-1199-5p, mmu-miR-136-5p, mmu-miR-329-3p, mmu-miR-542-3p, mmu-miR-7b-5p, mmu-miR-335-3p, mmu-miR-466e-3p, mmu-miR-149-5p, mmu-miR-216b-5p, mmu-miR-297b-3p, mmu-miR-467g, mmu-miR-511-3p, mmu-miR-431-5p, mmu-miR-690, mmu-miR-1198-5p, mmu-miR-425-5p, mmu-miR-216a-5p, mmu-miR-1b-5p,
mmu-miR-679-5p, mmu-miR-466n-3p, mmu-miR-876-5p, mmu-miR-706, mmu-miR-703, mmu-miR-804, mmu-miR-665-3p, mmu-miR-344g-5p, mmu-miR-1933-3p, mmu-miR-709

microRNA set: small molecule binding (GO:0036094)
